Positive Regulation of Gluconeogenesis (GO:0045722)
Homo sapiens, Enrichr library GO Biological Process 2026

Set type: genes annotated to a Gene Ontology biological process
Resource: http://www.geneontology.org/

Genes (13):
- ARPP19 (cAMP regulated phosphoprotein 19)
- CTDSPL2 (CTD small phosphatase like 2)
- DDB1 (damage specific DNA binding protein 1)
- FOXO1 (forkhead box O1)
- GCG (glucagon)
- NNMT (nicotinamide N-methyltransferase)
- PPARGC1A (PPARG coactivator 1 alpha)
- PRKAG1 (protein kinase AMP-activated non-catalytic subunit gamma 1)
- PRKAG2 (protein kinase AMP-activated non-catalytic subunit gamma 2)
- PRKAG3 (protein kinase AMP-activated non-catalytic subunit gamma 3)
- PTPN2 (protein tyrosine phosphatase non-receptor type 2)
- SIRT1 (sirtuin 1)
- SIRT7 (sirtuin 7)
